Gene set: Muscular Atrophy, Spinal
Species: Homo sapiens
Database: Harmonizome dataset HuGE Navigator Gene-Phenotype Associations
Set type: phenotype
Association: gene-phenotype associations by automated GWAS curation
Measurement: genetic association by text-mining

Genes (21):
- HTT (huntingtin)
- ATN1 (atrophin 1)
- FXN (frataxin)
- NAIP (NLR family apoptosis inhibitory protein)
- ATXN3 (ataxin 3)
- AR (androgen receptor)
- SMN2 (survival of motor neuron 2, centromeric)
- CHMP2B (charged multivesicular body protein 2B)
- SOD1 (superoxide dismutase 1)
- DMPK (DM1 protein kinase)
- PVR (PVR cell adhesion molecule)
- NFE2L2 (NFE2 like bZIP transcription factor 2)
- FMR1 (fragile X messenger ribonucleoprotein 1)
- TARDBP (TAR DNA binding protein)
- KEAP1 (kelch like ECH associated protein 1)
- ATXN1 (ataxin 1)
- FUS (FUS DNA/RNA binding protein)
- SMN1 (survival of motor neuron 1, telomeric)
- C9orf72 (C9orf72-SMCR8 complex subunit)
- ANG (angiogenin)
- LIX1 (limb and CNS expressed 1)
